Gene list: kcnh2
Organism: Homo sapiens
Source: Harmonizome dataset GeneRIF Biological Term Annotations
Set type: biological term
Association: gene-biological term associations from literature-supported statements describing functions of genes
Measurement: association by literature curation
potassium channel, voltage gated eag related subfamily H, member 2. This gene encodes a voltage-activated potassium channel belonging to the eag family. It shares sequence similarity with the Drosophila ether-a-go-go (eag) gene. Mutations in this gene can cause long QT syndrome type 2 (LQT2). Transcript variants encoding distinct isoforms have been identified. [provided by RefSeq, Jul 2008] (NCBI Entrez Gene Database, 3757)

Genes (12):
- ABCB1 (ATP binding cassette subfamily B member 1)
- ADRA1D (adrenoceptor alpha 1D)
- ALG10B (ALG10 alpha-1,2-glucosyltransferase B)
- CAV3 (caveolin 3)
- KCNE1 (potassium voltage-gated channel subfamily E regulatory subunit 1)
- KCNE2 (potassium voltage-gated channel subfamily E regulatory subunit 2)
- KCNH2 (potassium voltage-gated channel subfamily H member 2)
- KCNJ2 (potassium inwardly rectifying channel subfamily J member 2)
- KCNQ1 (potassium voltage-gated channel subfamily Q member 1)
- PKP2 (plakophilin 2)
- RYR2 (ryanodine receptor 2)
- SCN5A (sodium voltage-gated channel alpha subunit 5)
